Organism: Arabidopsis thaliana
Source: Gene Ontology annotations
Aspect: biological process
Evidence codes: IBA biological aspect of ancestor; IDA direct assay; IEA electronic annotation; IMP mutant phenotype; ISS sequence or structural similarity

Genes annotated directly (7):
- AT1G13650 (uncharacterized protein): involved in, IEA
- AT2G03810 (18S pre-ribosomal assembly protein gar2-like protein): involved in, IEA; IBA
- BASL (breaking of asymmetry in the stomatal lineage): acts upstream of or within, IMP PMID:19523675 | involved in, IEA; IBA
- CR4 (crinkly4): acts upstream of or within, IMP PMID:18948541 | involved in, IBA
- LBD27 (LOB domain-containing protein 27): acts upstream of or within, IMP PMID:21105930
- RGF5 (root meristem growth factor): involved in, IDA PMID:22307643
- RGF6 (root meristem growth factor): involved in, IDA PMID:22307643

Genes annotated directly: involved in, ISS (8):
AT3G02242, CLE18, RGF1, RGF2, RGF3, RGF7, RGF8, RGF9

Further genes annotated to more specific terms (1):
- FEZ (NAC (No Apical Meristem) domain transcriptional regulator superfamily protein)

GO term: regulation of asymmetric cell division
Any process that modulates the frequency, rate or extent of asymmetric cell division.
Identifier: GO:0009786
Parent terms: is a regulation of cell division
Regulates: regulates asymmetric cell division
Child terms with annotated genes: positive regulation of asymmetric cell division (1)
